# H3K4me3_CD8 Naive Primary Cells (part 1 of 3)

Organism: Homo sapiens
Source: Harmonizome dataset Roadmap Epigenomics Histone Modification Site Profiles
Set type: histone modification site profile
Association: gene-histone modification site profile associations by modification of histone near gene in cell or tissue
Measurement: histone DNA-binding by ChIP-seq

Genes (7037):
AACS, AAGAB, AAMP, AAR2, AARD, AARS2, AASDH, AASDHPPT, AASS, ABAT, ABCA17P, ABCA3, ABCA5, ABCA7, ABCB10, ABCB6, ABCB7, ABCB8, ABCC10, ABCC4, ABCC5, ABCD1, ABCD3, ABCD4, ABCF2,
ABCG2, ABCG4, ABHD1, ABHD10, ABHD11, ABHD17B, ABHD18, ABHD5, ABHD6, ABI2, ABITRAM, ABL1, ABL2, ABLIM2, ABLIM3, ABRAXAS1, ABT1, ABTB1, ABTB2, ACAA2, ACACA, ACAD11, ACAD8, ACAD9, ACADM,
ACADS, ACADSB, ACAT1, ACAT2, ACBD3, ACBD4, ACBD5, ACCS, ACER2, ACER3, ACHE, ACKR3, ACLY, ACO1, ACO2, ACOT13, ACOT4, ACOT7, ACOT8, ACOT9, ACOX1, ACOX3, ACP2, ACSL1, ACSL6,
ACSM3, ACSS1, ACTA2, ACTB, ACTN2, ACTR10, ACTR2, ACTR3B, ACTR3C, ACTR6, ACVR1B, ACVR1C, ACVR2B, ACY1, ACYP1, ADA, ADAM15, ADAM17, ADAM22, ADAM8, ADAM9, ADAMTS1, ADAMTS10, ADAMTS17, ADAMTS6,
ADAR, ADARB1, ADAT1, ADAT2, ADCK1, ADCK5, ADCY3, ADCY5, ADCY9, ADGRA3, ADGRB2, ADGRB3, ADGRG6, ADGRL1, ADH5, ADHFE1, ADI1, ADIPOR1, ADIPOR2, ADISSP, ADK, ADM2, ADNP, ADO, ADPGK,
ADPRH, ADPRM, ADPRS, ADRB1, ADSL, ADSS1, AEBP1, AFAP1L1, AFG1L, AFG3L1P, AFG3L2, AFMID, AFTPH, AGBL2, AGBL5, AGFG1, AGFG2, AGGF1, AGK, AGL, AGO1, AGO4, AGPAT1, AGPAT4, AGPAT5,
AGPS, AGRN, AGTPBP1, AHCTF1, AHDC1, AHI1, AHI1-DT, AHR, AHSA1, AIDA, AIFM1, AIFM3, AIG1, AIMP2, AJUBA, AK2, AK7, AK8, AK9, AKAIN1, AKAP10, AKAP11, AKAP5, AKAP7, AKAP8L,
AKIP1, AKIRIN1, AKR1B1, AKR7A2, AKR7A3, AKT1S1, ALDH1A2, ALDH1B1, ALDH2, ALDH3A2, ALDH4A1, ALDH5A1, ALDH6A1, ALDOA, ALDOC, ALG1, ALG10, ALG10B, ALG11, ALG12, ALG14, ALG2, ALG3, ALG5, ALG6,
ALG8, ALG9, ALKBH3, ALKBH4, ALKBH6, ALKBH8, ALMS1, ALPK1, ALS2, ALS2CL, ALYREF, AMACR, AMDHD1, AMER1, AMIGO2, AMMECR1L, AMN1, AMOT, AMOTL2, AMPD3, AMZ2, AMZ2P1, ANAPC1, ANAPC13, ANAPC15,
ANAPC2, ANAPC4, ANAPC7, ANGEL1, ANGEL2, ANGPTL4, ANKDD1A, ANKEF1, ANKFY1, ANKH, ANKIB1, ANKLE2, ANKMY2, ANKRA2, ANKRD13A, ANKRD13C, ANKRD13C-DT, ANKRD16, ANKRD17, ANKRD18B, ANKRD18DP, ANKRD20A5P, ANKRD26, ANKRD27, ANKRD28,
ANKRD29, ANKRD31, ANKRD33B, ANKRD35, ANKRD36, ANKRD36BP2, ANKRD40, ANKRD42, ANKRD49, ANKRD50, ANKRD54, ANKRD6, ANKRD63, ANKS3, ANKS6, ANKZF1, ANLN, ANO10, ANPEP, ANXA2, ANXA2R, ANXA3, ANXA4, ANXA5, ANXA7,
AOPEP, AOX1, AP1AR, AP1B1, AP1S1, AP1S2, AP1S3, AP2A1, AP3B1, AP3B2, AP3M1, AP3M2, AP3S1, AP3S2, AP4B1, AP5M1, AP5S1, AP5Z1, APAF1, APBA1, APBB1, APBB3, APEH, APEX1, APEX2,
APH1B, APIP, APLF, APLN, APLP2, APOBEC3C, APOBEC3F, APOM, APOO, APOOL, APPL2, APRT, APTX, AQP11, AQR, ARAP1, ARAP3, ARB2A, ARC, ARCN1, AREL1, ARF4, ARFGAP1, ARFGAP3, ARFGEF1,
ARFGEF2, ARFGEF3, ARFIP1, ARFIP2, ARFRP1, ARG2, ARHGAP1, ARHGAP10, ARHGAP11A, ARHGAP12, ARHGAP18, ARHGAP19, ARHGAP19-SLIT1, ARHGAP21, ARHGAP22, ARHGAP23, ARHGAP26, ARHGAP31, ARHGAP33, ARHGAP4, ARHGAP5, ARHGAP5-AS1, ARHGDIA, ARHGEF16, ARHGEF18,
ARHGEF28, ARHGEF37, ARHGEF39, ARHGEF40, ARHGEF7, ARID3A, ARID4A, ARID5B, ARIH2, ARIH2OS, ARK2C, ARK2N, ARL1, ARL10, ARL11, ARL15, ARL16, ARL2, ARL2-SNX15, ARL2BP, ARL3, ARL4A, ARL4D, ARL5A, ARL5B,
ARL6, ARL6IP1, ARL6IP6, ARL8A, ARMC1, ARMC2, ARMC3, ARMC5, ARMC6, ARMC7, ARMC9, ARMCX1, ARMCX4, ARMCX5-GPRASP2, ARMH4, ARPC1A, ARPC1B, ARPC3, ARPIN, ARPIN-AP3S2, ARRDC2, ARRDC4, ARSA, ARSD, ARSJ,
ARSK, ART5, ARVCF, ASAH2B, ASAP3, ASB1, ASB13, ASB16-AS1, ASB3, ASB6, ASB8, ASCC2, ASCC3, ASF1A, ASF1B, ASH1L, ASH2L, ASL, ASMTL, ASPHD1, ASPHD2, ASPM, ATAD2, ATAD2B, ATAD3B,
ATE1, ATF2, ATF4, ATF6, ATF6B, ATF7, ATG10, ATG101, ATG12, ATG13, ATG16L2, ATG2B, ATG3, ATG4A, ATG4C, ATG4D, ATG9A, ATOSA, ATOX1, ATP10D, ATP11A, ATP12A, ATP1A1-AS1, ATP1A3, ATP1B1,
ATP1B2, ATP23, ATP2A2, ATP5F1C, ATP5MC1, ATP5MC2, ATP5MC3, ATP5ME, ATP5MG, ATP5MJ, ATP5MK, ATP5PB, ATP5PD, ATP5PO, ATP6AP1, ATP6AP2, ATP6V0A1, ATP6V0A2, ATP6V1B2, ATP6V1C1, ATP6V1C2, ATP6V1D, ATP6V1F, ATP6V1H, ATP8B2,
ATP8B3, ATP9B, ATR, ATRIP, ATRNL1, ATRX, ATXN1L, ATXN7, ATXN7L1, ATXN7L2, AUNIP, AUP1, AURKA, AURKAIP1, AURKB, AUTS2, AVEN, AVPI1, AXDND1, AXIN1, AZI2, B3GALNT1, B3GALNT2, B3GAT1, B3GNT1,
B3GNT9, B4GALNT1, B4GALNT3, B4GALT2, B4GALT4, B4GALT5, B4GALT7, B9D1, B9D2, BABAM1, BABAM2, BAG1, BAG5, BAHCC1, BAIAP2, BAIAP2L1, BAMBI, BANF1, BANK1, BANP, BAP1, BARD1, BASP1, BASP1-AS1, BATF,
BATF3, BAX, BBIP1, BBLN, BBOF1, BBS1, BBS10, BBS12, BBS2, BBS4, BBS5, BBS7, BBS9, BCAS3, BCAS4, BCAT2, BCCIP, BCDIN3D, BCKDHA, BCKDHB, BCKDK, BCL11A, BCL2L12, BCL6B, BCL7A,
BCL9, BDNF-AS, BEND5, BEND6, BET1, BEX3, BEX4, BHLHE40, BICD1, BICD2, BICDL1, BIK, BIN1, BIN3, BIRC2, BIRC5, BLCAP, BLM, BLOC1S3, BLOC1S5, BLOC1S5-TXNDC5, BLTP3A, BLTP3B, BLVRA, BLZF1,
BMAL2, BMERB1, BMF, BMP1, BMP2K, BMP6, BMP8A, BMPR1A, BMS1, BMS1P4, BNIP3L, BOD1L1, BOK-AS1, BOLA1, BOLA3, BOLA3-DT, BOLL, BOP1, BORA, BORCS7, BORCS7-ASMT, BORCS8, BORCS8-MEF2B, BPHL, BPNT1,
BRAF, BRCA1, BRCA2, BRCC3, BRD3OS, BRD8, BRD9, BRF2, BRIP1, BRIX1, BRME1, BRMS1L, BROX, BRPF1, BRWD1, BSCL2, BSDC1, BSN, BSN-DT, BST1, BST2, BTAF1, BTBD10, BTBD3, BTBD6,
BTBD8, BTBD9, BTD, BTF3, BTF3L4, BTN2A1, BTN2A3P, BTRC, BUB1, BUB1B, BUD13, BUD23, BUD31, BYSL, BZW1, BZW2, C11orf21, C11orf24, C11ORF48, C11orf65, C11orf71, C11orf91, C12orf42, C12orf43, C12orf56,
C12orf60, C14orf119, C14orf132, C14orf39, C14orf93, C15orf40, C15orf61, C16orf46, C16orf95, C17orf75, C18ORF21, C19orf12, C19orf25, C19orf44, C19orf47, C19orf48P, C19orf73, C1GALT1, C1GALT1C1, C1orf115, C1orf122, C1orf159, C1orf162, C1orf174, C1orf21,
C1orf220, C1orf50, C1orf52, C1orf53, C1orf56, C1orf74, C1QBP, C1QL1, C1QL4, C1QTNF1, C1R, C21orf58, C22orf23, C22orf39, C2CD2, C2CD3, C2CD4C, C2orf15, C2orf42, C2orf76, C3AR1, C3orf38, C3orf52, C3orf62, C3orf70,
C3orf80, C4orf33, C4orf36, C5orf15, C5orf22, C5orf34, C5orf63, C6orf120, C6orf52, C6orf62, C6orf89, C7orf57, C8orf33, C8orf58, C8orf82, C9orf163, C9orf43, CA12, CA13, CA2, CA5BP1, CAAP1, CABIN1, CABLES2, CABYR,
CACFD1, CACHD1, CACNA1G, CACNA2D2, CACNB4, CACTIN, CAD, CADM1, CADM4, CAGE1, CALCOCO1, CALR3, CALU, CALY, CAMK1, CAMK2D, CAMK2G, CAMK2N2, CAMKK1, CAMKMT, CAMKV, CAMLG, CAMSAP1, CAMSAP2, CAMSAP3,
CAMTA1, CAMTA2, CAND1, CAND2, CANT1, CANX, CAP1, CAPG, CAPN1, CAPN10, CAPN15, CAPN5, CAPRIN2, CAPZA1, CARD19, CARD6, CARF, CARINH, CARM1, CARMIL1, CARMIL2, CARMIL3, CARS1, CASC3, CASD1,
CASK, CASP4, CASP8AP2, CASTOR1, CASTOR3P, CAT, CATSPERZ, CBFA2T2, CBS, CBX6, CBX7, CBX8, CBY1, CC2D1A, CC2D2B, CCAR1, CCDC102B, CCDC107, CCDC110, CCDC112, CCDC121, CCDC122, CCDC124, CCDC126, CCDC13,
CCDC134, CCDC136, CCDC137, CCDC138, CCDC14, CCDC144BP, CCDC148, CCDC15, CCDC150, CCDC157, CCDC159, CCDC163, CCDC167, CCDC169, CCDC169-SOHLH2, CCDC170, CCDC171, CCDC175, CCDC180, CCDC181, CCDC184, CCDC186, CCDC191, CCDC24, CCDC28A,
CCDC39, CCDC43, CCDC47, CCDC57, CCDC6, CCDC61, CCDC62, CCDC63, CCDC7, CCDC74A, CCDC82, CCDC83, CCDC85A, CCDC87, CCDC88A, CCDC92, CCDC97, CCKBR, CCNA1, CCNA2, CCNB1, CCNB2, CCNDBP1, CCNE1, CCNE2,
CCNF, CCNG1, CCNG2, CCNI, CCNI2, CCNK, CCNL2, CCNQ, CCNT1, CCNT2, CCNYL1, CCPG1, CCS, CCSAP, CCT2, CCT5, CCT6A, CCT6A2P, CCT6B, CCT7, CCZ1, CD109, CD200, CD200R1, CD226,
CD274, CD2BP2, CD320, CD37, CD3D, CD3G, CD40, CD63, CD72, CD79A, CD8A, CD99L2, CD99P1, CDADC1, CDAN1, CDC123, CDC14B, CDC20, CDC20B, CDC23, CDC25A, CDC25C, CDC26, CDC27, CDC37,
CDC37L1, CDC40, CDC42BPA, CDC42BPB, CDC42BPG, CDC42EP2, CDC50A, CDC5L, CDC6, CDC7, CDCA2, CDCA4, CDCA5, CDCA7, CDCA8, CDH12, CDH24, CDHR1, CDHR2, CDIN1, CDK1, CDK10, CDK11A, CDK11B, CDK16,
CDK19, CDK20, CDK5RAP1, CDK5RAP2, CDK5RAP3, CDK7, CDK8, CDKL2, CDKL3, CDKL5, CDKN1C, CDKN2A, CDKN2AIP, CDKN2B, CDKN2B-AS1, CDKN3, CDNF, CDON, CDPF1, CDR2L, CDS1, CDT1, CDYL2, CEACAM1, CEBPE,
CEBPG, CEBPZ, CECR7, CELSR2, CELSR3, CENATAC, CENPA, CENPB, CENPBD1P, CENPC, CENPE, CENPF, CENPH, CENPK, CENPL, CENPM, CENPN, CENPO, CENPP, CENPQ, CENPU, CENPW, CEP104, CEP112, CEP126,
CEP131, CEP135, CEP152, CEP162, CEP170, CEP170B, CEP19, CEP192, CEP250, CEP290, CEP295, CEP350, CEP41, CEP43, CEP55, CEP63, CEP68, CEP70, CEP72, CEP76, CEP78, CEP83, CEP89, CEPT1, CERCAM,
CERK, CERKL, CERS5, CES2, CETN2, CETN3, CETN4P, CFAP119, CFAP20DC, CFAP210, CFAP251, CFAP263, CFAP276, CFAP298, CFAP299, CFAP36, CFAP410, CFAP418, CFAP43, CFAP44, CFAP53, CFAP57, CFAP58, CFAP61, CFAP65,
CFAP69, CFAP70, CFAP91, CFAP92, CFDP1, CGGBP1, CGN, CGRRF1, CH25H, CHAC1, CHAF1A, CHAF1B, CHAMP1, CHCHD1, CHCHD2, CHCHD3, CHCHD4, CHCHD5, CHCHD6, CHCHD7, CHD6, CHD8, CHD9, CHDH, CHERP,
CHIC1, CHKA, CHKB, CHKB-CPT1B, CHLSN, CHM, CHMP1A, CHMP2B, CHMP4C, CHMP5, CHMP6, CHN1, CHPF2, CHPT1, CHRAC1, CHRNB4, CHST10, CHST14, CHST6, CHSY1, CHTF18, CHTF8, CHUK, CIAO1, CIAO2B,
CIAO3, CIAPIN1, CIDEB, CIDECP1, CILK1, CILP2, CIMAP3, CIMIP2C, CIMIP5, CIMIP6, CINP, CIP2A, CIPC, CIRBP, CISD2, CISD3, CIT, CITED1, CITED4, CKAP2, CKAP2L, CKAP5, CKLF, CKLF-CMTM1, CKS1B,
CKS2, CLASP1, CLASP2, CLASRP, CLCC1, CLCN3, CLCN5, CLCN6, CLCN7, CLDN1, CLDN12, CLDN23, CLDND2, CLEC12A, CLIC4, CLIP1, CLIP2, CLIP3, CLMB, CLMN, CLMP, CLN5, CLN6, CLNS1A, CLOCK,
CLP1, CLPSL2, CLPTM1L, CLSTN1, CLSTN3, CLTA, CLTC, CLTCL1, CLUH, CLUL1, CLYBL, CMAHP, CMC4, CMKLR1, CMPK1, CMPK2, CMSS1, CMTM2, CMTM4, CMTM8, CMTR1, CMTR2, CNDP2, CNIH1, CNIH3,
CNKSR2, CNKSR3, CNNM2, CNOT1, CNOT10, CNOT11, CNOT12, CNOT3, CNOT6L, CNOT7, CNOT9, CNP, CNPY2, CNPY4, CNST, CNTD1, COA1, COA3, COA4, COA5, COA6, COCH, COG1, COG3, COG6,
COG8, COIL, COL23A1, COL25A1, COLGALT1, COLGALT2, COMMD1, COMMD10, COMMD2, COMMD3, COMMD3-BMI1, COMMD4, COMMD6, COMMD9, COMT, COPB1, COPB2, COPE, COPG1, COPG2, COPRS, COPS2, COPS4, COPS6, COPS7A,
COPS8, COPS9, COPZ1, COQ10B, COQ2, COQ3, COQ5, COQ6, COQ8A, COQ8B, COQ9, CORO1C, CORO2A, COX11, COX14, COX16, COX17, COX19, COX20, COX4I1, COX5A, COX5B, COX6A1, COX7A2, COX8A,
COXFA4, COXFA4L2, COXFA4L3, CPD, CPE, CPEB1, CPEB3, CPEB4, CPLANE1, CPLANE2, CPNE2, CPNE3, CPNE8, CPOX, CPPED1, CPQ, CPSF2, CPSF3, CPSF4, CPSF7, CPT1C, CPTP, CPXM1, CR1, CR1L,
CR2, CRABP2, CRACDL, CRACR2A, CRADD, CRAT, CRCP, CREB3, CREB3L2, CREBRF, CREG1, CREG2, CRELD1, CRIM1, CRIP2, CRIP3, CRIPT, CRISPLD2, CRK, CRLS1, CRNDE, CROT, CRPPA, CRTAP, CRTC1,
CRTC3, CRYBA2, CRYBG1, CRYGD, CRYGN, CRYL1, CRYZ, CRYZL1, CS, CSAD, CSF1, CSKMT, CSNK1G1, CSNK2A1, CSNK2A2, CSRP1, CSRP2, CSTB, CSTF1, CSTF2, CSTF2T, CSTPP1, CTBP2, CTC1, CTDP1,
CTDSP1, CTDSPL2, CTH, CTHRC1, CTNNA1, CTNNBIP1, CTNNBL1, CTNS, CTR9, CTSF, CTSH, CTSL, CTSO, CTSS, CTSZ, CTTN, CTTNBP2NL, CTU1, CUEDC2, CUL4A, CUTA, CUTC, CWC22, CWC25, CWC27,
CWF19L1, CWF19L2, CXCL16, CXCL2, CXCL3, CXCR1, CXorf58, CYB561A3, CYB5A, CYB5B, CYB5D1, CYB5D2, CYB5R2, CYB5R3, CYB5R4, CYB5R5, CYBA, CYC1, CYCS, CYFIP1, CYP24A1, CYP26B1, CYP2J2, CYP39A1, CYP4F22,
CYP4V2, CYREN, CYRIB, CZIB, D2HGDH, DAB2, DACT3, DAGLB, DAP, DAP3, DAPK1, DAPK2, DAPP1, DARS1, DARS2, DBF4, DBF4B, DBI, DBT, DCAF10, DCAF13, DCAF17, DCAF4, DCAF6, DCAF7,
DCAKD, DCBLD1, DCBLD2, DCDC1, DCHS2, DCLRE1C, DCP1B, DCPH1, DCPS, DCTD, DCTN3, DCTN4, DCTN5, DCTN6, DCTPP1, DCUN1D1, DCUN1D2, DCUN1D3, DCUN1D5, DDHD2, DDI2, DDIT4L, DDN, DDOST, DDX10,
DDX11, DDX11L2, DDX12P, DDX19A, DDX23, DDX31, DDX41, DDX42, DDX46, DDX49, DDX50, DDX51, DDX52, DDX55, DDX59, DDX60, DDX60L, DEAF1, DEDD, DEF8, DEGS1, DEGS2, DEK, DELE1, DEMA1,
DENND11, DENND2B, DENND2C, DENND5A, DENND5B, DENND6B, DENR, DEPDC1, DEPDC1B, DEPDC5, DEPDC7, DERA, DERL2, DERL3, DESI1, DESI2, DET1, DFFB, DGAT1, DGAT2, DGCR6L, DGCR8, DGKA, DGKH, DGKZ,
DHCR24, DHCR7, DHDDS, DHDH, DHFR, DHFR2, DHODH, DHPS, DHRS1, DHRS11, DHRS12, DHRS3, DHRS4, DHRS4L1, DHRS4L2, DHRS7, DHRS7B, DHX29, DHX30, DHX33, DHX34, DHX35, DHX38, DHX40, DHX57,
DHX58, DIAPH3, DIDO1, DIMT1, DIPK1A, DIPK1C, DIRC3, DIS3L2, DISC1, DISP1, DISP2, DISP3, DIXDC1, DKC1, DLAT, DLEC1, DLEU2, DLG2, DLG4, DLG5, DLGAP5, DLL4, DLX4, DMAC1, DMAC2,
DMAC2L, DMAP1, DMRTA1, DMWD, DMXL1, DMXL2, DNA2, DNAAF1, DNAAF10, DNAAF11, DNAAF3, DNAAF4-CCPG1, DNAAF5, DNAAF8, DNAAF9, DNAH10, DNAH6, DNAH7, DNAI2, DNAI3, DNAI4, DNAI7, DNAJA2, DNAJA3, DNAJB2,
DNAJB5, DNAJB9, DNAJC10, DNAJC11, DNAJC13, DNAJC14, DNAJC17, DNAJC18, DNAJC19, DNAJC24, DNAJC27, DNAJC27-AS1, DNAJC28, DNAJC3, DNAJC30, DNAJC4, DNAJC9, DNAJC9-AS1, DNAL1, DNAL4, DNASE1L1, DNLZ, DNM1P46, DNMBP, DNMT3A,
DNMT3B, DNPEP, DNPH1, DNTTIP2, DOC2A, DOCK3, DOCK4, DOCK6, DOCK7, DOCK8, DOCK9, DOK1, DOK4, DOLK, DOLPP1, DONSON, DORIP1, DOT1L, DPAGT1, DPCD, DPEP2, DPF3, DPH3, DPH5, DPH6,
DPM1, DPM3, DPP3, DPP7, DPP9, DPY19L1, DPY19L2, DPY19L2P2, DPY19L2P4, DPY19L3, DPY19L4, DPY30, DPYD, DPYSL4, DPYSL5, DRAM2, DRAP1, DRC11, DRC2, DRC4, DRC5, DRD1, DRG1, DRG2, DROSHA,
DSC1, DSCC1, DSEL, DSG2, DSN1, DSTYK, DTD1, DTD2, DTL, DTNB, DTWD2, DTX2, DTX3, DTX3L, DTX4, DTYMK, DUS1L, DUS2, DUS3L, DUS4L, DUSP1, DUSP12, DUSP14, DUSP15, DUSP16,
DUSP18, DUSP22, DUSP23, DUSP28, DUSP3, DUSP4, DUSP6, DUSP7, DUT, DVL1, DVL2, DXO, DYDC1, DYDC2, DYNC1H1, DYNC1LI1, DYNC1LI2, DYNC2H1, DYNC2I1, DYNC2I2, DYNC2LI1, DYNLRB1, DYNLRB2, DYNLT2, DYNLT2B,
DYNLT3, DYRK1A, DYRK3, DZANK1, DZIP3, E2F1, E2F2, E2F5, E2F6, E2F7, E2F8, EAF1, EAF2, EARS2, EBF1, EBNA1BP2, EBP, EBPL, ECD, ECE2, ECH1, ECHDC2, ECHDC3, ECI2, ECPAS,
ECRG4, EDA2R, EDC3, EDEM2, EDEM3, EDF1, EDRF1, EEA1, EEF1AKMT1, EEF1AKMT2, EEF1AKMT3, EEF1B2, EEF1D, EEF1DP3, EEF1E1, EEF1E1-BLOC1S5, EEF1G, EEF2, EEF2KMT, EEFSEC, EEPD1, EFCAB10, EFCAB12, EFCAB13, EFCAB14,
EFCAB6, EFCAB7, EFHC1, EFHD1, EFL1, EFNA1, EFNA4, EFNB1, EFNB2, EFNB3, EFR3B, EFTUD2, EGR1, EGR3, EGR4, EHD3, EHHADH, EID1, EID2B, EID3, EIF1AD, EIF1AX, EIF1AY, EIF2AK2, EIF2AK3,
EIF2AK4, EIF2B1, EIF2B2, EIF2B4, EIF2S1, EIF2S3, EIF3D, EIF3E, EIF3J, EIF3L, EIF3M, EIF4A3, EIF4E1B, EIF4E2, EIF5B, ELAC1, ELAC2, ELAPOR1, ELAPOR2, ELAVL2, ELFN2, ELK1, ELMO2, ELMOD1, ELMOD2,
ELMOD3, ELOB, ELOF1, ELOVL1, ELOVL3, ELOVL4, ELOVL7, ELP1, ELP2, ELP3, ELP4, ELP5, EMB, EMC1, EMC2, EMC3, EMC4, EMC6, EMC7, EMC8, EMD, EMG1, EMILIN2, EML1, EML2,
EML5, EMP1, EMSY, ENAH, ENDOD1, ENDOG, ENDOV, ENGASE, ENHO, ENOSF1, ENOX2, ENPP1, ENPP2, ENPP4, ENPP5, ENSA, ENTPD3, ENTPD3-AS1, ENTPD5, ENTPD6, ENTPD7, ENTR1, ENY2, EOGT, EP300,
EP400, EPB41L2, EPB41L4A, EPB41L5, EPG5, EPHA3, EPHA4, EPHB4, EPHB6, EPHX1, EPHX4, EPM2A, EPN1, EPOP, EPS15L1, EPS8, EPSTI1, ERAL1, ERBB2, ERBB3, ERC1, ERCC1, ERCC2, ERCC3, ERCC4,
ERCC5, ERCC6, ERCC6L, ERCC6L2-AS1, ERCC8, EREG, ERG28, ERGIC2, ERGIC3, ERH, ERI1, ERICH1, ERICH6, ERLEC1, ERLIN1, ERMAP, ERMARD, ERMP1, ERN1, ERO1A, ERO1B, ERP29, ERP44, ERRFI1, ESF1,
ESPL1, ESR2, ESRP1, ESRRA, ESS2, ESYT3, ETF1, ETFA, ETFDH, ETFRF1, ETNPPL, ETV4, ETV5, ETV6, EVA1C, EXD2, EXD3, EXO1, EXO5, EXOC1, EXOC3, EXOC3-AS1, EXOC5, EXOC7, EXOG,
EXOSC1, EXOSC10, EXOSC2, EXOSC3, EXOSC4, EXOSC5, EXOSC7, EXOSC8, EXOSC9, EXT2, EXTL3, EYA3, EZH1, EZH2, F11R, F2RL1, F5, FA2H, FAABTP, FAAH, FAAH2, FAAP24, FABP3, FADS2, FADS3,
FADS6, FAF1, FAF2, FAH, FAHD1, FAHD2A, FAM110C, FAM111A, FAM111B, FAM114A1, FAM114A2, FAM120A2P, FAM120AOS, FAM120B, FAM124A, FAM124B, FAM131A, FAM135A, FAM149A, FAM149B1, FAM151B, FAM153CP, FAM156A, FAM161A, FAM161B,
FAM162A, FAM163A, FAM167A, FAM168A, FAM168B, FAM171A1, FAM171A2, FAM174A, FAM174B, FAM181B, FAM185A, FAM193B, FAM201A, FAM204A, FAM20B, FAM216A, FAM217B, FAM218A, FAM219B, FAM221A, FAM221B, FAM222A, FAM222B, FAM229B, FAM234B,
FAM241B, FAM24B, FAM24B-CUZD1, FAM27C, FAM3A, FAM3C, FAM47E, FAM47E-STBD1, FAM50B, FAM53A, FAM66B, FAM66C, FAM76A, FAM76B, FAM78B, FAM86C1P, FAM86C2P, FAM86DP, FAM86EP, FAM86FP, FAM89A, FAN1, FANCA, FANCB, FANCC,
FANCD2, FANCE, FANCF, FANCG, FANCI, FANCM, FAR1, FARS2, FARSB, FASN, FASTKD1, FASTKD2, FASTKD4, FAU, FBF1, FBH1, FBL, FBLN5, FBLN7, FBXL12, FBXL17, FBXL18, FBXL20, FBXL6, FBXL8,
FBXL9P, FBXO10, FBXO11, FBXO16, FBXO2, FBXO21, FBXO22, FBXO25, FBXO30, FBXO32, FBXO38, FBXO4, FBXO41, FBXO44, FBXO45, FBXO47, FBXO48, FBXO5, FBXW4, FBXW8, FBXW9, FCF1, FCHO2, FCHSD1, FCHSD2,
FCRL6, FCSK, FDPS, FDX2, FDXACB1, FDXR, FECH, FEM1A, FEN1, FERRY3, FGD6, FGF14-IT1, FGF18, FGF5, FGGY, FGL2, FH, FHIP1B, FHIT, FHL3, FHOD3, FICD, FIG4, FIGNL1, FIZ1,
FKBP15, FKBP4, FKBP5, FKBP7, FKBP8, FKBP9, FKBPL, FKRP, FKTN, FLCN, FLJ22184, FLJ30679, FLJ37035, FLNC, FLT3, FLT4, FLVCR1, FLVCR1-DT, FLVCR2, FLYWCH2, FMC1, FMN1, FMNL2, FMO4, FMO5,
FN1, FN3K, FN3KRP, FNBP1L, FNDC11, FNDC3A, FNDC4, FNIP1, FNIP2, FNTB, FOCAD, FOSL1, FOSL2, FOXE1, FOXO3, FOXO4, FOXRED1, FOXRED2, FPGS, FPGT, FPGT-TNNI3K, FRA10AC1, FRMD4B, FRMD5, FRMPD1,
FRS3, FRY, FSAF1, FSD1, FSD1L, FSIP1, FST, FSTL1, FTCDNL1, FTH1, FTO, FUBP3, FUCA1, FUCA2, FUNDC1, FUT4, FUZ, FXR2, FXYD5, FYRD1, FZD3, FZD4, FZD5, FZD6, FZD9,
FZR1, G0S2, G6PD, GAA, GAB1, GABARAP, GABPA, GABPB2, GAD1, GADD45A, GADD45G, GADL1, GALC, GALE, GALNS, GALNT10, GALNT3, GALR1, GAN, GANC, GAPDH, GAPVD1, GAREM1, GAREM2, GARRE1,
GARS1, GART, GAS1, GAS2L1, GAS2L3, GAS6, GASK1A, GATA6, GATAD1, GATAD2A, GATB, GATD1, GATD3, GATM, GBA1LP, GBA2, GBGT1, GBP1P1, GBP2, GBP4, GBX1, GCA, GCC1, GCLM, GCN1,
GCSAM, GCSH, GDAP1, GDF10, GDI2, GEM, GEMIN2, GEMIN4, GEMIN6, GEMIN8, GEN1, GET4, GFER, GFM1, GFM2, GFOD2, GFOD3P, GFPT1, GFPT2, GFRA3, GFUS, GGA1, GGCT, GGCX, GGH,
GGN, GGPS1, GHSR, GID4, GID8, GIMAP1, GIMAP1-GIMAP5, GIN1, GINM1, GINS1, GINS2, GINS4, GIPC1, GIPC3, GJA3, GJB6, GJC3, GK, GK5, GKAP1, GLA, GLB1L2, GLB1L3, GLCE, GLDC,
GLE1, GLI4, GLIPR1, GLIPR1L2, GLMN, GLMP, GLO1, GLOD4, GLRX3, GLRX5, GLS2, GLT8D1, GLTP, GLYATL1, GLYCTK, GLYR1, GM2A, GMDS, GMEB1, GMFB, GMPPA, GMPPB, GMPR2, GNA12, GNAI1,
GNAI3, GNAO1, GNAS, GNAZ, GNB1L, GNG11, GNG7, GNL2, GNL3, GNL3L, GNMT, GNPAT, GNPDA2, GNPNAT1, GNPTG, GNRHR2, GNS, GOLGA2, GOLGA3, GOLGA5, GOLGA7B, GOLGA8A, GOLGA8B, GOLIM4, GOLM2,
GOLPH3L, GOLT1A, GOLT1B, GON7, GOPC, GORAB, GORASP1, GOSR1, GOSR2, GPA33, GPAA1, GPALPP1, GPAM, GPAT4, GPATCH11, GPATCH2, GPATCH3, GPATCH4, GPBP1L1, GPC1, GPC2, GPC3, GPER1, GPHRB, GPKOW,
GPM6B, GPN1, GPN3, GPR161, GPR176, GPR27, GPR3, GPR55, GPR63, GPR65, GPR68, GPRC5B, GPRIN1, GPS1, GPS2, GPSM2, GPT2, GPX3, GPX7, GRAMD1A, GRHL1, GRHPR, GRID1, GRIN2D, GRIPAP1,
GRK3, GRN, GRPEL1, GSAP, GSDMD, GSDME, GSK3B, GSN, GSS, GSTA4, GSTCD, GSTK1, GSTM1, GSTM4, GSTO2, GSTP1, GSTT1, GSTZ1, GTF2A2, GTF2B, GTF2E2, GTF2F1, GTF2F2, GTF2H1, GTF2H2C,
GTF2H2C_2, GTF2H3, GTF2H5, GTF2I, GTF3C1, GTF3C3, GTF3C5, GTF3C6, GTPBP10, GTPBP2, GTPBP4, GTSE1, GTSE1-DT, GUCD1, GUF1, GUSBP1, GUSBP4, GUSBP5, GXYLT1, GYS1, GZMM, H1-0, H1-2, H2AC11, H2AC20,
H2AC25, H2BC10, H2BC11, H2BC18, H2BC21, H2BC26, H2BC5, H2BC6, H3C12, H3C7, H4C3, H4C6, H4C8, H4C9, H6PD, HAAO, HACD1, HACD2, HACD3, HACD4, HACL1, HADHA, HADHB, HAGH, HAND1
